Transcription factor: AHCTF1 (AT-hook containing transcription factor 1)
Species: Homo sapiens
Database: ChEA3 tissue library, breast
Content: genes co-expressed with the factor in samples of this tissue

Co-expressed genes (300):
HEATR1, DESI2, URB2, EPRS1, NUP133, ASPM, KIF14, FBXO28, CCSAP, G3BP1, CEP170, RAB3GAP2, ABCB10, RP5-862P8.2, ZMYM1, CAMSAP2, UHMK1, SMAD5, DDX21, ADSS2, CENPE, OTUD4, SMARCAD1, ABCE1, U2SURP,
SPRTN, NOC3L, CENPF, ICE1, PKN2, KIF20B, TFB2M, TOMM20, SKIC3, NAA15, TRIP12, NUP153, SMC5, HNRNPU, PDS5A, TASOR, NUP58, DTL, EXOC8, NFXL1, KNL1, IPO7, USP24, FAM20B, PRMT3,
NCKAP1, STRN, PRKDC, TRMT11, TPR, TTC13, LTN1, RLIM, WRN, ATR, LBR, AQR, DNM1L, LRPPRC, YOD1, KIF5B, POLR1B, CHML, HAUS6, WASHC4, ITCH, TGS1, TBCE, LRRC40, CUL5,
MAK16, BUB1B, UTP25, TCP1, EXO1, NUP205, RIF1, DCUN1D4, DHX9, AGFG1, SDE2, MIB1, TOPBP1, CD2AP, ASCC3, CFAP97, NDC1, ATP13A3, RBM27, CAB39, ETF1, SMC2, CKAP5, ZNF644, KPNA3,
PANK3, PPP4R1, STIL, OBI1, SMARCA5, UBQLN1, MSH6, RECQL, UCHL5, WDR43, DNA2, PARP1, XPO4, ECPAS, CHM, RC3H2, ARHGAP11A, TAF5L, SACS, KIF11, TRAPPC11, TAF2, TTK, CIP2A, APPL1,
ZMYM4, SLC25A32, ZNF770, RAD18, KIF23, CARNMT1, DIAPH3, INTS7, TNPO1, PTPN11, CEBPZ, MATR3, CTDSPL2, GART, PIKFYVE, CHUK, CLOCK, APC, PPAT, IPO5, WAPL, RPRD1A, AASDHPPT, DHX15, DEPDC1,
SASS6, KPNA4, MKI67, GEMIN5, RBM12, SLK, FASTKD2, EFR3A, MCMBP, IPO9, TAF4B, ZFR, GNPDA2, TIPRL, FUBP1, RBL1, CDC73, PRPF40A, PAQR3, CDC42BPA, WDR36, HNRNPR, SRFBP1, FAR1, TSNAX,
AFF4, TXLNG, WDR35, SMC3, XPO1, NUP98, ZC3H11A, CUL2, RPS6KC1, AGPAT5, TTC27, LARS1, SRPK1, API5, MANEA, CEP350, WDCP, SMYD2, TUBGCP3, PIK3C2A, NEK7, SMC4, LIG4, G3BP2, NCAPG,
KIF1B, CPAP, ERCC6, SELENOI, ANLN, FBXO30, BRWD3, IPO11, CKAP2, FANCM, MSH2, UTP15, WDR3, CAPRIN1, HMMR, STAG1, FH, BMAL2, AL109923.1, CSE1L, FIGNL1, MTRR, UBA2, NUP50, RAD51AP1,
PTK2, ZFP91, NRDC, ELP1, MTMR6, HSPD1, ATP11B, CEP192, CDCA2, GPR180, UBE3A, IARS2, C5orf24, ZNF507, RANBP2, SUPT16H, PIBF1, MFAP3, CBFB, EDEM3, NIPA2, KIF15, IMPA1, LPGAT1, QSER1,
TP53BP2, COPB1, UCK2, EGLN1, WDHD1, ERBIN, RRP1B, BLTP3B, RTTN, PHF6, BPNT2, PI4K2B, ZBTB41, UBE3C, NEMP2, PLK4, CANX, RP11-598P20.3, LARP4, ZNF695, KIF4A, CLINT1, COPS2, RP11-717K11.2, PUS7,
POLR3G, NIN, NAE1, FASTKD3, POGK, USP9X, ZNF670, ZZZ3, ERCC6L, BMS1, USO1, GRPEL2, YES1, POP1, RAP2A, NUDCD1, ACTR3, FOXN2, RFC1, MIS18BP1, ETAA1, DNAJC13, BUB1, ALKBH8, IARS1
